Organism: Homo sapiens
Source: ChEA3 tissue library, heart
Content: genes co-expressed with the factor in samples of this tissue

Co-expressed genes (300):
UHRF2, ZNF836, ZNF623, ATF2, PDZD8, CEPT1, MFAP3, ZNF880, ANKIB1, ZNF28, SLC30A6, DOCK7, ATP11B, FMNL2, ZNF616, TGFBR1, SPTY2D1, TMEM33, ZNF354C, OSBPL8, ZFP28, ZFYVE9, KRIT1, SPAG9, RPGRIP1L,
SMAD5, PIK3C3, CEP170, PALS1, MIER3, ICE1, UTP14C, ZDHHC20, VPS4B, ZMYM4, TRIM37, ZBTB1, ARFGEF1, AASDH, ZNF841, UGGT1, THUMPD1, MIA3, ZBTB24, LRP6, FKTN, SLC71A1, ZNF470, WASHC5, NBN,
WDFY1, WWC2, PTPN14, PIK3R4, TBC1D12, ZNF518B, SPTLC2, PHF20, PUS7L, TPP2, AHCTF1, MAN2A1, ZMYM1, DYNC2H1, AKAP10, BLZF1, POGLUT3, INVS, ERCC6L2, RPS6KC1, C1GALT1, ZNF780A, SOCS4, ZNF432, ZFP62,
SLC35A3, CGGBP1, GFPT1, ZW10, CRK, NOC3L, PRKCI, NRIP1, ZNF12, HAUS6, ZNF578, LRRC58, TOPORS, SRBD1, ARHGAP21, TMEM184C, ZNF829, METTL6, SPRED1, NUFIP2, TRNT1, SKIL, STAG1, ARHGAP12, TCP11L1,
RAB22A, MLH3, SELENOI, DCAF17, GGCX, CDK13, ZUP1, ZMYM5, MAN1A2, SMC6, ZNF107, ZBTB6, SOAT1, ZNF549, PDE10A, ZNF37A, URI1, RP2, USP8, DHX29, ZNF510, ZNF14, ZCCHC7, VPS41, SMAD2,
FBXO34, STX2, USP32, TCF12, CDC40, ZNF749, TTC27, VMA21, CHM, ACVR2A, ZNF426, MCM9, GMFB, LATS1, ZSCAN29, SESTD1, TAF2, CD2AP, LARS1, MAP4K5, TTC39B, ANGEL2, RASA2, RP11-632K20.7, MYO1B,
JRKL, ZSCAN12, DHX8, STXBP3, CAMSAP2, GPSM2, GS1-124K5.2, ZNF699, SACM1L, PARD3B, RP11-488L18.4, GNB4, NSD3, AP4E1, RAD50, ZNF619, SKIC3, TBC1D19, IBTK, LIN54, XIAP, PHAX, FOXN2, CLTC, RNF170,
BAG4, COA7, KRABD5, STX6, ERI1, SLC25A24, TLK1, METTL8, TRIM4, MAP3K2, TNKS, APBB2, RNGTT, UBA6, MDM2, ADAM10, ZNF146, TAF1B, ZNF304, LIN7C, MKLN1, MINDY3, PKP4, ZNF615, ZNF621,
ZNF773, POLK, GEN1, ZNF451, WDR43, WRN, MED23, DCTN5, FBXO28, RIC1, PIGN, AP3B1, CNST, FAM171B, PHLPP2, SUZ12, AGPS, COG3, ZFP82, NPHP3, ASTE1, STXBP5, NCBP1, ARB2A, SLC5A3,
IRAK4, ZNF268, RUFY3, CSNK1G3, TMTC3, SCAF11, WAPL, INTS2, MEX3C, GPD2, ZNF614, SLX4IP, VPS54, POFUT3, RASSF8, IARS1, ZNF551, EXOC1, TAF1A, ZNF627, WDR5B, YES1, BTBD7, BAG5, ZDHHC17,
ZNF343, CNTLN, ZNF737, SRPK2, SENP5, BACH1, EXOC5, ZNF443, SETX, GORAB, UBXN7, CTC-559E9.6, GNAI1, TBC1D32, APPBP2, NEK1, OSBPL3, ZNF585B, BLTP3B, APC, ZNF480, RP11-437B10.1, APAF1, EXD2, RAPGEF6,
TMEM181, PTPRG, DLC1, ATMIN, PPP4R1, EDRF1, GPATCH11, LSM11, AGGF1, ZBTB41, CNN3, CDK14, RLF, SEC22C, MORC3, ZNF613, COPB1, ARL13B, ETNK1, NSUN3, RBAK, ARID4B, MIB1, ICE2, ZNF37BP

Transcription factor: ZNF558 (zinc finger protein 558)
